Organism: Mus musculus
Source: Enrichr library Allen Brain Atlas
Set type: genes expressed above or below the brain average in a brain structure
Resource: http://www.brain-map.org/

Up-regulated or higher (301):
Aamp, Adamts18, Adcy5, Adgrg1, Adora2a, Alk, Ankrd1, Ankrd45, Ap4m1, Hap1, Apln, Apobec4, Aqp2, Ar, Arl6, Arvcf, Ascl1, Avil, Avp, Baiap3, Bcl11b, Bex4, Bhlhb9, Bicdl2, Blcap,
C11ORF94, C11ORF96, C12ORF10, C19ORF57, C1ORF192, C20ORF194, C22ORF23, C2ORF44, C6ORF201, C7ORF34, Ca1, Ca11, Ca13, Cacna2d3, Cadm1, Calb1, Calcr, Camk2d, Cartpt, Cbx5, Ccdc6, Ccna2, Cdc42ep3, Cdh4, Cdkn2c,
Cenph, Chmp1b, Chrna10, Chrna2, Cnot10, Cntnap2, Col2a1, Col6a1, Cop1, Coq8b, Cpne2, Cpne5, Crabp1, Crh, Crhr2, Crim1, Crls1, Crym, Csmd3, Ctss, Dbr1, Ddx39b, Dgat2, Dlk1, Dlx6,
Dock10, Dock6, Drd1, Drd2, Dsg4, Dzip1l, Ecel1, Eef1b2, Efna5, Epm2aip1, Erbb4, Ergic2, Erlin1, Esr1, Esr2, Esyt3, Exosc6, Ezr, Fam53a, Fbxo10, Fbxo22, Fmo5, Fubp1, Fyb2, Gabrg1,
Gabrq, Gad1, Gad2, Gal, Galr1, Gap43, Gdpd2, Glt6d1, Gnai2, Gnal, Gnb4, Gpc3, Gpr101, Gpr17, Gpr22, Gpr6, Gpr83, Gpr88, Gprin3, Gpx3, Gpx6, Grb10, Gria1, Grik1, Grik2,
Gtf3a, Ngb, Hmgxb3, Hnrnph3, Hoxa10, Hoxb8, Hs2st1, Hsbp1, Htr7, Hydin, Il1rl2, Il36a, Itgb1bp1, Itm2c, Itprip, Kcna5, Kcnj2, Kcnq5, Lhx6, Lmod3, LOC101929327, LOC101929469, LOC728392, Lratd1, Ly6h,
Lypd1, Magel2, Magohb, Man1a, Map2k1, Mb, Med16, Mef2a, Mesd, Mest, MGC50722, Morn1, Moxd1, Msrb3, Msx2, Mttp, Myo1a, N4bp2, Nasp, Nenf, Neto1, Nlrc5, Nnat, Nphp1, Npl,
Npy2r, Nrp2, Nrsn2, Nt5c1b, Nts, Oprd1, Oprk1, Or4k5, Or51a7, Otof, Oxt, P3h3, Pak3, Parp8, Pcca, Pcdh11x, Pcdh8, Pde10a, Pde1c, Pdgfra, Pdyn, Pdzrn4, Peg10, Penk, Pex7,
Pgrmc1, Phka1, Pla2g3, Pla2g4f, Pnma8b, Pnoc, Ppp1r2, Prkg1, Prlr, Ptchd3, Ptpn5, Rasd2, Rbbp6, Rbm27, Rcn1, Rgs10, Rgs2, Rgs20, Rgs9, Rgs9bp, Rhbdd2, Ric8b, Ring1, Ripk3, RNASET2,
Rps2, Rps21, Rps3, Rps6ka2, Rrm2, Rxfp3, S100a6, S100pbp, S1pr3, Scn5a, Serpina9, Serpine2, Sesn3, Sgsm1, Sh3gl3, Sla2, Slc12a1, Slc17a8, Slc32a1, Slc40a1, Slc7a6, Snx31, Sox4, Spcs2, Spg21,
Spint2, Spock3, Srd5a2, Ssbp4, Stk26, Syce1, Syt10, Syt6, Sytl4, Tac2, Tacr1, Tcerg1l, Tex22, Tfap2e, Thbs3, Tial1, Tifa, Tmed1, Tmeff2, Tmem215, Tmem35a, Tmem86a, Tomm70a, Trim55, Tro,
Trp73, Trpc4, Txndc2, Txndc5, Tyrp1, Ucn3, Usp11, Usp29, Vamp2, Wdr6, Wfs1, Whrn, Wnt16, Wsb1, Xpo1, Xpr1, Zbtb20, Zbtb7b, Zc3h12d, Zcchc12, Zdbf2, Zfp667, Zmym3, Zmym5, ZNF483,
Zswim5

Down-regulated or lower (300):
Rb1cc1, Grsf1, Mreg, Tdrd9, Rhoj, Nup54, Nuak2, Adam2, Mlxipl, Traf3ip3, Gja8, Gab3, Lrrcc1, Sec23a, ZNF665, Cox10, Rab43, Osgepl1, Slco4a1, Trim29, Eml4, Mlx, Tmem208, Glb1, Ikbkb,
Trp53inp2, Dnase1l1, Rigi, Runx1, Clec4f, Rtp2, Galnt9, Fundc1, Tmem9b, Dcaf4, Myadm, Tsen2, Cwf19l2, Il11ra1, Gle1, Cklf, Ddx56, Tada1, Larp6, Fmo4, Thap1, Rabep2, B3gnt7, Abca5, H2bc7,
Rims1, Tanc1, Padi1, Utp14a, Stat1, Mmaa, Ptgis, Glrx2, Sucnr1, Tmem221, Card9, Nol10, Eif2b4, Fam178b, Aplnr, Atp6v1g1, Usp51, Fzd9, Hax1, Pgs1, Allc, Nkiras2, Tat, Fbxl15, Zfp622,
Myc, ZNF471, Zfp69, Kif13b, Gpr18, Katnb1, Spata20, Socs4, Ubap1, Wwp1, Cstf1, P4ha3, Exoc5, Pcdhb16, Cdyl2, Nlrp10, Zfp691, Smg6, KIAA1522, Inpp4a, Pigx, ZNF438, Utp3, Aoc2, Telo2,
Abhd16b, Ccdc126, Brsk2, Elovl2, Zbtb8os, Erbb2, Fmr1, Atp6v0a1, Smyd4, Itga7, Slc25a46, Coq6, Nfkbie, Sack1h, Rpa2, Shox2, Mipol1, Sclt1, Rnf115, ZNF565, Farsa, Slc20a1, ZNF585A, Snx12, Tmprss4,
Snx11, Ppm1b, Mrpl47, Nkpd1, Irf9, Clec12b, Gal3st4, Thumpd2, Golph3, Cbx8, Pgf, Pdhx, Arsa, Mapk13, Cmtm3, C18ORF54, LOC102723903, B3gat3, Tapt1, Polrmt, Wnt1, Idi1, Meox1, Prss38, SLC35E2B,
Srsf11, Apba1, Gucy1a2, Eno1, Rab11fip5, Tmem87a, Gas1, Krt73, Dram1, Mob4, Nop53, Arl6ip4, Slc30a3, Fhod3, Lman2, Ppm1g, Abhd6, Slu7, Vps18, Dram2, Ttbk1, Zranb3, Lrig2, Cox11, Ypel4,
Slamf9, Glrx5, Mbd1, Coq9, Psmb3, Plg, KIAA0825, Crisp1, Klc2, Pparg, Pip4p2, Tas1r2, Taf13, Alg1, Tarm1, Cd164l2, Zscan30, Mcm9, Pef1, Stk3, Nr1i3, Mfsd6, Hoxc4, Mtf1, Meltf,
Rusc2, Zc3hav1l, Ppat, Sinhcaf, Nr1h2, Laptm4a, Cpn2, Naa20, Siglece, C2ORF76, Tmem60, Nr1d1, Smc2, Mindy3, Ropn1l, Prelid3b, Mepe, Or13d1, Lpar3, Eif2b3, Ntng2, Dnajc1, Pam16, Kpna1, Rnf185,
Slc25a5, Suds3, Phpt1, Ythdf1, Wiz, Zmat3, Tgif1, Fam234a, Mtch2, Gls2, Btd, Ccdc13, Gtf2h4, C5ar1, Plin5, Stap2, Cxxc5, Kcnj3, Galk2, Snap23, Slc17a3, Cpeb1, Psenen, Kcnn1, Mrpl32,
Zup1, Kcnu1, Anapc13, Marchf2, Rpa1, Gnptab, Prdx4, KIAA0196, Frmpd1, Asb6, Slc43a1, Tdp2, Slc25a20, Rab2b, Tmem184c, Hdhd3, Gtf2a1, Gale, Kyat3, Stmn4, Szt2, Ehmt2, Ca5a, Fbxo40, Stard13,
Cacng7, Mettl15, Clybl, Loxl1, St3gal3, Rara, Adamtsl4, Foxi1, C1ORF85, Mrpl11, Med22, Cxcr2, Mafg, Tgfbrap1, Hemk2, Tsc22d4, ZNF175, Rag2, Bcl2l12, Agtpbp1, Slc38a12, Zg16, Manba, Drg2, Plaat3

Set: Bed nuclei of the stria terminalis
